Organism: Drosophila melanogaster
Source: Alliance of Genome Resources curated wild-type expression

Genes expressed here (32):
- fuss (fussel): (adult stage, immunohistochemistry) PMID:30730884
- Gr22b (Gustatory receptor 22b): (adult stage, in situ reporter) PMID:21262465
- Gr22d (Gustatory receptor 22d): (adult stage, in situ reporter); (adult stage, in situ reporter) PMID:21262465
- Gr22e (Gustatory receptor 22e): (adult stage, in situ reporter); (adult stage, in situ reporter) PMID:21262465; 1 more
- Gr22f (Gustatory receptor 22f): (adult stage, in situ reporter) PMID:12362054
- Gr28a (Gustatory receptor 28a): (adult stage, in situ reporter) PMID:21262465; (adult stage, in situ reporter)
- Gr28b (Gustatory receptor 28b): (adult stage, in situ reporter); (adult stage, in situ reporter) PMID:21262465; 2 more
- Gr32a (Gustatory receptor 32a): (adult stage, in situ reporter) PMID:21262465; (adult stage, in situ reporter)
- Gr33a (Gustatory receptor 33a): (adult stage, in situ reporter) PMID:29133786; (adult stage, in situ reporter) PMID:21262465; 1 more
- Gr36b (Gustatory receptor 36b): (adult stage, in situ reporter) PMID:21262465
- Gr36c (Gustatory receptor 36c): (adult stage, in situ reporter) PMID:21262465; (adult stage, in situ reporter)
- Gr39a (Gustatory receptor 39a): (adult stage, in situ reporter) PMID:21262465; (adult stage, in situ reporter)
- Gr39b (Gustatory receptor 39b): (adult stage, in situ reporter) PMID:21262465
- Gr58b (Gustatory receptor 58b): (adult stage, in situ reporter) PMID:21262465; (adult stage, in situ reporter)
- Gr59a (Gustatory receptor 59a): (adult stage, in situ reporter) PMID:21262465; (adult stage, in situ reporter)
- Gr59b (Gustatory receptor 59b): (adult stage, in situ reporter) PMID:12362054
- Gr59c (Gustatory receptor 59c): (adult stage, in situ reporter); (adult stage, in situ reporter) PMID:21262465
- Gr59d (Gustatory receptor 59d): (adult stage, in situ reporter); (adult stage, in situ reporter) PMID:21262465
- Gr5a (Gustatory receptor 5a): (adult stage, in situ reporter)
- Gr64b (Gustatory receptor 64b): (adult stage, in situ reporter) PMID:25702577
- Gr64c (Gustatory receptor 64c): (adult stage, in situ reporter) PMID:25702577
- Gr64e (Gustatory receptor 64e): (adult stage, in situ reporter) PMID:25702577; (adult stage, in situ reporter)
- Gr64f (Gustatory receptor 64f): (adult stage, in situ reporter)
- Gr66a (Gustatory receptor 66a): (adult stage, in situ reporter) PMID:21262465; (adult stage, in situ reporter) PMID:12362054; 1 more
- Gr89a (Gustatory receptor 89a): (adult stage, in situ reporter) PMID:21262465; (adult stage, in situ reporter)
- Gr8a (Gustatory receptor 8a): (adult stage, in situ reporter) PMID:22279227; (adult stage, in situ reporter); 1 more
- Gr92a (Gustatory receptor 92a): (adult stage, in situ reporter); (adult stage, in situ reporter) PMID:21262465
- Gr93a (Gustatory receptor 93a): (adult stage, in situ reporter) PMID:21262465; (adult stage, in situ reporter)
- Gr93b (Gustatory receptor 93b): (adult stage, in situ reporter) PMID:21262465
- Gr98d (Gustatory receptor 98d): (adult stage, in situ reporter) PMID:21262465; (adult stage, in situ reporter)
- Ir56b (Ionotropic receptor 56b): (adult stage, in situ reporter) PMID:25123314
- Ir56d (Ionotropic receptor 56d): (adult stage, in situ reporter) PMID:25123314

Structure: short labellar taste bristle S-a
Bitter-sensitive short labellar taste bristle that detects a wide range of bitter stimuli, with a smaller response to most stimuli than the S-b group (Weiss et al., 2011).
Identifier: FBbt:00048161
Synonyms: broad bitter-sensitive labellar taste bristle S-a; S-a sensillum
Parent terms: is a short labellar taste bristle; is a bitter-sensitive labellar taste bristle
